Gene set: ornithosis
Species: Homo sapiens
Database: Harmonizome dataset DISEASES Text-mining Gene-Disease Association Evidence Scores
Description: A primary bacterial infectious disease that results_in systemic infection, has_material_basis_in Chlamydia psittaci, which is transmitted_by inhaling aerosolized dried droppings or transmitted_by contact with infected birds. The infection has_symptom fever, has_symptom headache, has_symptom rash, has_symptom chills, and has_symptom pneumonia. (Human Disease Ontology, DOID_11262)
Set type: disease
Association: gene-disease associations from automated text-mining of biomedical literature
Measurement: association by text-mining

Genes (35):
- CHORDC1 (cysteine and histidine rich domain containing 1)
- BIN3 (bridging integrator 3)
- SNAPIN (SNAP associated protein)
- GYG1 (glycogenin 1)
- ZBTB32 (zinc finger and BTB domain containing 32)
- G3BP1 (G3BP stress granule assembly factor 1)
- POMP (proteasome maturation protein)
- MRC1 (mannose receptor C-type 1)
- CKAP2 (cytoskeleton associated protein 2)
- NCF4 (neutrophil cytosolic factor 4)
- PIK3C2A (phosphatidylinositol-4-phosphate 3-kinase catalytic subunit type 2 alpha)
- CREG1 (cellular repressor of E1A stimulated genes 1)
- CACNA1B (calcium voltage-gated channel subunit alpha1 B)
- IMMT (inner membrane mitochondrial protein)
- POLI (DNA polymerase iota)
- NCR3 (natural cytotoxicity triggering receptor 3)
- RPS19 (ribosomal protein S19)
- AFF2 (ALF transcription elongation factor 2)
- CCNE1 (cyclin E1)
- G6PD (glucose-6-phosphate dehydrogenase)
- PI3 (peptidase inhibitor 3)
- MAF (MAF bZIP transcription factor)
- MB (myoglobin)
- ALPG (alkaline phosphatase, germ cell)
- ALPP (alkaline phosphatase, placental)
- ALPL (alkaline phosphatase, biomineralization associated)
- SH2D1A (SH2 domain containing 1A)
- GPI (glucose-6-phosphate isomerase)
- SPARC (secreted protein acidic and cysteine rich)
- HK1 (hexokinase 1)
- CRP (C-reactive protein)
- MYC (MYC proto-oncogene, bHLH transcription factor)
- CARD17P (caspase recruitment domain family member 17, pseudogene)
- CD79A (CD79a molecule)
- CD80 (CD80 molecule)
